# PMC5110542-Data Sheet 2.XLS-EE ESRRA-2000-2015 QIAGEN All Rights Reserved ESRRA

Organism: Homo sapiens
Source: Enrichr library Rummagene transcription factors
Set type: gene sets mined from supplementary tables of open-access papers
Resource: https://rummagene.com/

Genes (17):
CPT1A, COX7A2L, CH25H, PGAM2, ATP5PO, NDUFA5, UQCR11, COX5A, ATP5PF, ACOX1, PPA1, ATP5MC3, ATP5PB, ATP5MF, NDUFA2, ALDOA, NDUFS3

Study: PMC5110542
